Organism: Danio rerio
Source: Alliance of Genome Resources disease annotations
Evidence codes: IEA electronic annotation

Associated genes (4):
- ccr11.1 (chemokine (C-C motif) receptor 11.1): marker via orthology, IEA based on CCR2 (Hsa)
- ccr2 (C-C motif chemokine receptor 2): marker via orthology, IEA based on CCR2 (Hsa)
- kras (KRas proto-oncogene, GTPase): implicated via orthology, IEA based on KRAS (Hsa)
- pdgfra (platelet-derived growth factor receptor, alpha polypeptide): implicated via orthology, IEA based on PDGFRA (Hsa)

Disease: myeloid sarcoma
An extramedullary tumor of immature MYELOID CELLS or MYELOBLASTS. Granulocytic sarcoma usually occurs with or follows the onset of ACUTE MYELOID LEUKEMIA.
Identifier: DOID:8683
Synonyms: Chloroma; chloromas; Extramedullary Myeloid Cell Tumor; extramedullary myeloid tumor; Granulocytic Sarcoma; Granulocytic Sarcomas
Parent terms: is a sarcoma; is a hematologic cancer; is a myeloid leukemia
